Pathway: Nalbuphine Action Pathway
Species: Mus musculus
Database: SMPDB, Enrichment Map gene sets
Identifier: SMP0000691
Note: members projected from human orthologs

Genes (26):
Adra1a, Atp1a1, Atp1a2, Atp1a3, Atp1b1, Atp1b2, Atp1b3, Cacna1a, Cacna2d2, Cacnb1, Chrna4, Chrnb2, Drd1, Grin1, Grin2a, Htr1a, Kcnd2, Oprk1, Oprm1, Pcsk2, Pomc, Scn10a, Scn1b, Slc6a2, Slc6a3,
Slc6a4
